small proamniotic cavity
Mus musculus, Mouse Genome Informatics, Mammalian Phenotype annotations of single-gene genotypes

reduced size of the cavity of the developing embryo that is formed within the epiblast tissue prior to the closing of the proamniotic canal by the amniotic folds

Identifier: MP:0011208
Synonyms: small epiblast cavity; small preamniotic cavity; small pro-amniotic cavity
Parent terms: is a abnormal proamniotic cavity morphology

Genes whose perturbation gives this phenotype (6):
- Dab2 (disabled 2, mitogen-responsive phosphoprotein): Dab2<tm1.1Cpr>/Dab2<tm1.1Cpr> PMID:11927540
- Fgfr1 (fibroblast growth factor receptor 1): Fgfr1<tm1Led>/Fgfr1<tm1Led> PMID:8001823
- Ppp1r8 (protein phosphatase 1, regulatory subunit 8): Ppp1r8<tm1Ave>/Ppp1r8<tm1Ave> PMID:15199142
- Rangap1 (RAN GTPase activating protein 1): Rangap1<Gt(U3neo)1B6Rul>/Rangap1<Gt(U3neo)1B6Rul> PMID:8314081
- Taf13 (TATA-box binding protein associated factor 13): Taf13<em1(IMPC)J>/Taf13<em1(IMPC)J> PMID:38593904
- Tln1 (talin 1): Tln1<tm1Crit>/Tln1<tm1Crit> PMID:11084655; Tln1<tm3Crit>/Tln1<tm3Crit> PMID:11084655
